Organism: Homo sapiens
Source: miEAA, miRWalk GO mature

microRNAs (40):
- hsa-let-7b-5p
- hsa-let-7e-5p
- hsa-let-7f-2-3p
- hsa-miR-124-3p
- hsa-miR-125b-5p
- hsa-miR-126-3p
- hsa-miR-1296-5p
- hsa-miR-143-3p
- hsa-miR-145-5p
- hsa-miR-148a-3p
- hsa-miR-149-3p
- hsa-miR-149-5p
- hsa-miR-152-3p
- hsa-miR-184
- hsa-miR-185-5p
- hsa-miR-186-5p
- hsa-miR-18a-3p
- hsa-miR-193b-3p
- hsa-miR-200c-3p
- hsa-miR-21-5p
- hsa-miR-217-5p
- hsa-miR-223-3p
- hsa-miR-26b-5p
- hsa-miR-302a-3p
- hsa-miR-302b-3p
- hsa-miR-302c-3p
- hsa-miR-302d-3p
- hsa-miR-331-3p
- hsa-miR-33a-5p
- hsa-miR-374b-5p
- hsa-miR-423-3p
- hsa-miR-451a
- hsa-miR-484
- hsa-miR-505-3p
- hsa-miR-7-5p
- hsa-miR-708-5p
- hsa-miR-744-5p
- hsa-miR-877-3p
- hsa-miR-96-5p
- hsa-miR-98-5p

microRNA set: GO0010907 positive regulation of glucose metabolic process
